DN2 thymocyte differentiation
Homo sapiens, miEAA, miRPathDB GO Biological process mature

microRNAs (1):
hsa-miR-4309
